# rno00250 Alanine aspartate and glutamate metabolism

Organism: Rattus norvegicus
Source: miEAA, miRWalk Pathways mature

microRNAs (1):
- rno-miR-23a-3p
